Disease: syndromic X-linked intellectual developmental disorder Bain type
Species: Xenopus tropicalis
Database: Alliance of Genome Resources disease annotations
Description: A syndromic X-linked syndromic intellectual disability characterized by delayed psychomotor development, impaired intellectual development with behavioral abnormalities, and musculoskeletal and growth abnormalities that has material basis in heterozygous mutation in the HNRNPH2 gene on chromosome Xq22.1.
Identifier: DOID:0070538
Synonyms: Bain type of X-linked syndromic mental retardation; HNRNPH2-related neurodevelopmental disorder; HNRNPH2-RNDD; INTELLECTUAL DISABILITY, X-LINKED, SYNDROMIC, BAIN TYPE; Mental Retardation, X-linked, Syndrome, Bain Type; MRXSB
Parent terms: is a syndromic X-linked intellectual disability
Evidence codes: IEA electronic annotation

Associated genes (1):
- hnrnph1 (heterogeneous nuclear ribonucleoprotein H1): implicated via orthology, IEA based on HNRNPH2 (Hsa), Hnrnph2 (Mmu)
